Organism: Homo sapiens
Source: ChEA3 tissue library, prostate
Content: genes co-expressed with the factor in samples of this tissue

Co-expressed genes (300):
NACC1 NFIX AADAT SACK1D NR2F6 KLRG2 NOTCH1 RP11-736N17.9 RP11-614F17.1 SAPCD2 STX10 MESP2 CTD-2135J3.4 JAG2 TTLL12 CHADL DUSP9 ST6GALNAC1 ARHGEF26 RFC3 MRPL41 ABCB6 BRME1 PRR7 RCC1
BHLHA15 IFITM10 FBXO2 DNMT3B PIK3R4 FAM81A ANAPC2 CHCHD10 RMDN3 QRICH2 COL26A1 ESRRA CRYBB3 MEX3D CKMT1A MPC2 MMP15 NINJ1 ZAR1L NLRP2 ERVMER34-1 RPL5P19 SLC7A5 ATP4B ATP13A5
ISOC2 SLC43A1 RP11-80H5.5 LMNB1 CTB-60B18.23 SREBF1 CLUH EEFSEC GTF3A SLC1A3 NHERF1 FZD9 ANTKMT KLK5 BRCA2 SLC9A3 GOLGA8UP HNRNPA0 FADS2 ACAD9 SCPEP1 CORO6 AKAP8P1 CDC42BPG TICRR
LARGE2 CHAF1A RAP2CP1 DDT KIF20A PAK4 HMX1 EPOP PITX1 NDOR1 YIF1B NDST1 CTD-2116N17.1 CTBP2P2 SLC39A8 UGT1A6 RNASEH2A GSC GINS1 SFXN1 GAGE13 FRAT2 STXBP5L TUBA3E OIP5
NCAPD2 GAS2L1 POLRMTP1 CCNB1 VAV2 UMPS HTR3A ZIC5 F12 HASPIN WDR91 SLC7A1 ENDOG GGT4P HS6ST1 SKA3 REPIN1 SHMT1 SPTBN5 MRPL3 HSPH1 FOXRED2 CCDC166 EFNA2 CBY3
MCM7 PDX1 NUSAP1 ELOVL7 DIAPH1 MIGA2 TFCP2L1 TRMT1 OSBPL5 VDR HJURP APC2 MCM2 DYNC2I2 EIF4G1 GAL HBQ1 SLC25A10 AFG3L2 RP11-712B9.5 SLC2A4RG ALDH1B1 UBAC1 FANCI TRIR
LRRC58 DOLPP1 CBX2 ABCF3 TP53 WNT8B ZNF232 AP002414.1 GMEB2 PNMA3 NXF2B WNT10B CCNB2 SNN ZBTB42 GSR CKMT1B USP2 ZNF887P PCYT2 LINGO3 MTFP1 GAMT RP4-604G5.3 TCF19
TMEM238 RNF44 PCNA MLLT1 CENPB ADAT3 CTA-246H3.11 THOC3 PODXL2 GALR3 GLE1 NCBP2AS2 CBX3 RPL22L1 PDXP HMCES CDK1 CYREN EIF4H MIEF1 PTX4 FOXM1 RGS3 SF3A2 EIF2A
CPAP MCAT DLAT DBF4 DHCR24 OGDH ZNF511 AC003682.17 TAFA4 PDSS1 PLEKHH3 MRPL37 RPL18A RMI1 OSBP2 SYCE2 HNRNPF ATG4D RCCD1 NCS1 AMER1 PLK1 KLHL35 TKT MCRIP2
NRARP BOK EIF3J HNRNPL HLTF FARSA RPL35 CNOT6 CPT1A U2AF2 SLX1A PAGE1 MRPL57 SMIM45 COPS3 ADORA2A ALDH3A1 NUDT19 CENPU DND1P1 TRABD RXRA LYSMD2 E2F1 RGS14
ENTR1 RP11-295K3.1 SLC25A5 POLE3 IMP3 H1-10 STK11 GALR2 CHTF18 AC013268.3 TRIM14 RPA1 FZD10 KNSTRN KCNQ2 DAB2IP TBX1 NDUFB4 CDCA3 NDUFB10 EMC6 EIF3K SIRT6 P3H4 DAZAP1
MYLK2 ABCD1 UQCRFS1 YWHAG ALOX15 NUDT16L2P GRK1 YDJC RUVBL1 ESPN AC243734.1 HAT1 RAD23B IMPDH1 HARS1 GRIN2C C1QTNF5 MYBL2 EHF DCAF6 PIGW INAFM1 SELENOO QSOX2 SLC25A11

Transcription factor: IRX4 (iroquois homeobox 4)
